Relations of Homo sapiens ANKHD1 in curated interaction databases, through Pathway Commons

ANKHD1 interacts with ACE2 (BioGRID) [PMID 36057605]; ACTB (BioGRID) [PMID 34079125]; ADARB2 (BioGRID) [PMID 24778252]; AHCYL1 (BioGRID) [PMID 35831314]; AKAP17A (IntAct/BioGRID) [PMID 28514442, 33961781]; AMBRA1 (BioGRID) [PMID 30166453]; ANAPC2 (BioGRID) [PMID 34079125]; ANKRD17 (BioGRID) [PMID 29395067, 35271311]; AP2B1 (BioGRID) [PMID 34079125]; APEX1 (BioGRID) [PMID 28986522]; ARF3 (BioGRID) [PMID 35271311]; ATXN1 (IntAct/BioGRID/HPRD) [PMID 16713569, 32814053]; ATXN1L (BioGRID) [PMID 16713569]; ATXN2 (BioGRID) [PMID 29395067]; B2M (IntAct) [PMID 28169297]; B4GALT2 (BioGRID) [PMID 33961781]; BAG2 (BioGRID) [PMID 33961781]; BAG4 (BioGRID) [PMID 34133714]; BAG5 (BioGRID) [PMID 32850835]; BAP1 (IntAct/BioGRID) [PMID 19615732, 33961781, 34591877, 35446349]; BATF3 (IntAct/BioGRID) [PMID 28514442, 33961781]; BCAS2 (BioGRID) [PMID 34133714]; BDNF (IntAct) [PMID 32814053]; BNIP5 (BioGRID) [PMID 33961781]; BRK1 (BioGRID) [PMID 33961781].
ANKHD1 interacts with C6orf141 (IntAct/BioGRID) [PMID 28514442, 33961781]; C9orf72 (IntAct) [PMID 29950492]; C9orf85 (BioGRID) [PMID 33961781]; CAND1 (BioGRID) [PMID 21145461]; CAPRIN1 (BioGRID) [PMID 29395067]; CBX6 (BioGRID) [PMID 33961781]; CCDC140 (BioGRID) [PMID 33961781]; CCNF (BioGRID) [PMID 33729478, 36114006]; CDC16 (IntAct/BioGRID) [PMID 28514442, 33961781]; CDT1 (IntAct/BioGRID) [PMID 26496610]; CDX1 (IntAct/BioGRID) [PMID 28514442, 33961781]; CELF1 (BioGRID) [PMID 29395067]; CEP43 (IntAct/BioGRID) [PMID 26638075]; CERKL (IntAct/BioGRID) [PMID 28514442, 33961781]; CFTR (IntAct) [PMID 36012204]; CHD4 (BioGRID) [PMID 35831314]; CHUK (HPRD) [PMID 14743216]; CIAO2A (BioGRID) [PMID 33961781]; CLTA (BioGRID) [PMID 34079125]; CNOT2 (BioGRID) [PMID 29395067]; CNOT9 (BioGRID) [PMID 29395067]; CPEB1 (IntAct/BioGRID) [PMID 35140242]; CRYBB3 (BioGRID) [PMID 33961781]; CT45A5 (BioGRID) [PMID 33961781]; CUL1 (HPRD) [PMID 14743216].
ANKHD1 interacts with CYC1 (IntAct) [PMID 32814053]; D2HGDH (BioGRID) [PMID 33961781]; DAZL (BioGRID) [PMID 29395067]; DBX2 (BioGRID) [PMID 33961781]; DDOST (BioGRID) [PMID 35271311]; DDX3X (BioGRID) [PMID 29395067]; DISC1 (IntAct/BioGRID) [PMID 12812986, 33961781]; DMRTB1 (BioGRID) [PMID 34133714]; DNAJA1 (BioGRID) [PMID 35831314]; DUSP16 (BioGRID) [PMID 33961781]; DUSP2 (BioGRID) [PMID 28675297]; DUSP5 (BioGRID) [PMID 28675297]; DYRK1A (BioGRID) [PMID 31024071]; EEF1AKMT3 (BioGRID) [PMID 33961781]; EFTUD2 (BioGRID) [PMID 28515276]; EGLN3 (BioGRID) [PMID 26972000]; EIF3E (BioGRID) [PMID 34133714]; EIF3M (BioGRID) [PMID 35831314]; EIF4A3 (BioGRID) [PMID 34133714]; EIF4ENIF1 (BioGRID) [PMID 29395067, 34133714]; EN1 (BioGRID) [PMID 33961781]; ENTR1 (BioGRID) [PMID 29395067]; EPB41L5 (BioGRID) [PMID 33961781]; ESR1 (IntAct/BioGRID) [PMID 31527615]; EXOSC8 (BioGRID) [PMID 34133714].
ANKHD1 interacts with FAM110D (BioGRID) [PMID 33961781]; FAM120C (BioGRID) [PMID 29395067]; FAS (BioGRID) [PMID 34917906]; FBP1 (BioGRID) [PMID 32041737]; FBXW11 (HPRD) [PMID 14743216]; FBXW7 (BioGRID) [PMID 33658012]; FGF11 (BioGRID) [PMID 33961781]; FGF17 (BioGRID) [PMID 33961781]; FGF3 (IntAct/BioGRID) [PMID 28514442, 33961781]; FGF8 (IntAct/BioGRID) [PMID 28514442, 33961781]; FGFBP1 (BioGRID) [PMID 33961781]; FGFRL1 (BioGRID) [PMID 33961781]; FHL3 (IntAct/BioGRID) [PMID 27107012]; FMR1 (BioGRID) [PMID 29395067]; FNBP1 (BioGRID) [PMID 35831314]; FOS (IntAct/BioGRID) [PMID 25609649]; FOSL2 (IntAct/BioGRID) [PMID 26186194, 28514442, 33961781]; FOXQ1 (IntAct/BioGRID) [PMID 25609649]; FXR1 (BioGRID) [PMID 29395067]; GARRE1 (BioGRID) [PMID 29395067]; GAS2L2 (BioGRID) [PMID 33961781]; GLI2 (IntAct/BioGRID) [PMID 35140242]; GLI3 (IntAct/BioGRID) [PMID 35140242]; GOLGA1 (BioGRID) [PMID 34079125]; GOLGA2 (BioGRID) [PMID 32296183].
ANKHD1 interacts with GOLGA3 (BioGRID) [PMID 35831314]; GPS1 (BioGRID) [PMID 35831314]; GSK3A (BioGRID) [PMID 36779422]; GSK3B (BioGRID) [PMID 36779422]; GSTM3 (BioGRID) [PMID 33961781]; GUSBP5 (BioGRID) [PMID 33961781]; H2AC11 (BioGRID) [PMID 33961781]; H2AC13 (BioGRID) [PMID 33961781]; H2AC15 (BioGRID) [PMID 33961781]; H2AC16 (BioGRID) [PMID 33961781]; H2AC17 (BioGRID) [PMID 33961781]; H2AC4 (BioGRID) [PMID 33961781]; H2AC8 (BioGRID) [PMID 33961781]; H2AX (IntAct/BioGRID) [PMID 28514442, 33961781]; HDAC1 (BioGRID) [PMID 35831314]; HDAC2 (BioGRID) [PMID 30737378]; HIF1AN (IntAct/BioGRID) [PMID 26972000]; HNF4A (BIND) [PMID 14988562]; HNRNPL (BioGRID) [PMID 28611215]; HOXA4 (BioGRID) [PMID 33961781]; HOXA5 (BioGRID) [PMID 33961781]; HOXA7 (BioGRID) [PMID 33961781]; HOXB6 (BioGRID) [PMID 33961781]; HOXB7 (BioGRID) [PMID 33961781]; HOXB8 (BioGRID) [PMID 33961781].
ANKHD1 interacts with HOXC4 (IntAct/BioGRID) [PMID 26186194, 28514442, 33961781]; HOXC8 (BioGRID) [PMID 33961781]; HOXD4 (IntAct/BioGRID) [PMID 28514442, 33961781]; HPSE2 (BioGRID) [PMID 33961781]; HSPA1A (BioGRID) [PMID 33961781]; HSPA1B (BioGRID) [PMID 33961781]; HSPA5 (BioGRID) [PMID 35831314]; HSPA7 (BioGRID) [PMID 33961781]; HSPA8 (IntAct/BioGRID) [PMID 29568061]; HTT (IntAct) [PMID 32814053]; IGF2BP2 (BioGRID) [PMID 29395067]; IKBKE (HPRD) [PMID 14743216]; IL17RA (IntAct/BioGRID) [PMID 28514442]; IMMP2L (BioGRID) [PMID 31617661]; INS (BioGRID) [PMID 32457219]; IRF9 (IntAct/BioGRID) [PMID 28514442, 33961781]; JUN (IntAct) [PMID 25609649]; KAT5 (IntAct) [PMID 32814053]; KCNK3 (IntAct) [PMID 36012204]; KDM1A (BioGRID) [PMID 34709266]; KLF10 (IntAct/BioGRID) [PMID 35140242]; KLF6 (IntAct/BioGRID) [PMID 35140242]; KLF9 (IntAct/BioGRID) [PMID 35140242]; KRT18 (BioGRID) [PMID 34079125]; KRT8 (BioGRID) [PMID 34079125].
ANKHD1 interacts with KRTAP15-1 (BioGRID) [PMID 32296183]; KRTAP19-5 (BioGRID) [PMID 32296183]; LARP4B (BioGRID) [PMID 29395067]; LENG8 (BioGRID) [PMID 32296183]; LMO3 (IntAct) [PMID 32814053]; LOXL4 (BioGRID) [PMID 33961781]; LSM14A (BioGRID) [PMID 29395067]; LUC7L2 (BioGRID) [PMID 34133714]; MAGEA1 (IntAct/BioGRID) [PMID 26186194, 26496610, 28514442, 33961781]; MALAT1 (BioGRID) [PMID 28973437]; MAPK6 (IntAct/BioGRID) [PMID 26972000]; MEAF6 (BioGRID) [PMID 33961781]; MEX3B (BioGRID) [PMID 29395067]; MOV10 (BioGRID) [PMID 22658674]; MTX2 (HPRD) [PMID 14743216]; MYC (BioGRID) [PMID 29467282]; MYH10 (BioGRID) [PMID 35831314]; MYZAP (BioGRID/HPRD) [PMID 16169070]; NAA40 (BioGRID) [PMID 33916271]; NCBP1 (IntAct) [PMID 32960270]; NEIL1 (BioGRID) [PMID 33961781]; NEURL4 (IntAct) [PMID 29426014]; NFKB1 (IntAct) [PMID 25609649]; NFKB2 (HPRD) [PMID 14743216]; NFKBIE (IntAct/BioGRID) [PMID 14743216, 21988832].
ANKHD1 interacts with NIN (BioGRID) [PMID 28718761]; NINL (IntAct/BioGRID) [PMID 26638075]; NOB1 (IntAct/BioGRID) [PMID 28514442, 33961781]; NOD2 (BioGRID) [PMID 27812135]; NPAS1 (BioGRID) [PMID 33961781]; NUFIP2 (BioGRID) [PMID 29395067]; NUP35 (BioGRID) [PMID 32344865]; NXF1 (BioGRID) [PMID 22658674]; OPTN (BioGRID) [PMID 33545068]; OST4 (BioGRID) [PMID 35271311]; OVOL2 (BioGRID) [PMID 33961781]; PATL1 (BioGRID) [PMID 29395067]; PFN1 (BioGRID) [PMID 34079125]; PHAX (BioGRID) [PMID 35271311]; PHF21A (BioGRID) [PMID 34709266]; PHIP (BioGRID) [PMID 31753913]; PIF1 (BioGRID) [PMID 33961781]; PLBD1 (BioGRID) [PMID 33961781]; PLEKHG7 (BioGRID) [PMID 33961781]; POLR2M (BioGRID/HPRD) [PMID 16169070]; PPP1R12B (BioGRID) [PMID 33961781]; PPP6C (HPRD) [PMID 14743216]; PPP6R1 (HPRD) [PMID 14743216]; PRKN (BioGRID) [PMID 35256949]; PRR20A (BioGRID) [PMID 32296183].
ANKHD1 interacts with PRR20B (BioGRID) [PMID 32296183]; PRR20C (BioGRID) [PMID 32296183]; PRR20D (BioGRID) [PMID 32296183]; PRR20E (BioGRID) [PMID 32296183]; PRRC2A (BioGRID) [PMID 29395067]; PRRC2B (BioGRID) [PMID 29395067, 34133714]; PSG11 (BioGRID) [PMID 33961781]; PTK2 (BioGRID) [PMID 34079125]; PTPN9 (BioGRID) [PMID 28675297]; PXN (BioGRID) [PMID 34079125]; QKI (BioGRID) [PMID 34133714]; QPRT (BioGRID) [PMID 33961781]; RAD51B (BioGRID) [PMID 33961781]; RAF1 (BioGRID) [PMID 36244648]; RBBP7 (BioGRID) [PMID 35831314]; RBFOX2 (BioGRID) [PMID 34133714]; RBM23 (IntAct/BioGRID) [PMID 26186194, 28514442, 33961781]; RBM39 (BioGRID) [PMID 28302793]; RBM47 (BioGRID) [PMID 29395067]; RBPMS (BioGRID) [PMID 34133714]; RC3H1 (BioGRID) [PMID 29395067, 30209976]; RC3H2 (BioGRID) [PMID 30209976]; RCOR1 (BioGRID) [PMID 34709266, 35831314]; RECQL4 (BioGRID) [PMID 29229926, 34921745]; REL (HPRD) [PMID 14743216].
ANKHD1 interacts with RELA (HPRD) [PMID 14743216]; RFXANK (BioGRID) [PMID 33961781]; RICTOR (BioGRID) [PMID 35973513]; RNF113A (BioGRID) [PMID 35819319]; RORC (IntAct/BioGRID) [PMID 28514442, 33961781]; RPLP1 (BioGRID) [PMID 35831314]; RPN1 (BioGRID) [PMID 35271311]; RPP14 (HPRD) [PMID 14743216]; RPS16 (BioGRID) [PMID 35271311]; RPS3A (BioGRID) [PMID 35831314]; RUFY1 (BioGRID) [PMID 35831314]; RUVBL1 (BioGRID) [PMID 35831314]; S100A6 (BioGRID) [PMID 33961781]; SCHIP1 (IntAct) [PMID 20195357]; SEC16A (IntAct/BioGRID) [PMID 26496610]; SERBP1 (BioGRID) [PMID 34079125]; SETDB1 (IntAct) [PMID 32814053]; SFRP4 (IntAct/BioGRID) [PMID 26186194, 28514442, 33961781]; SIRT7 (BioGRID) [PMID 22586326]; SIX2 (IntAct/BioGRID) [PMID 28514442, 33961781]; SIX5 (BioGRID) [PMID 33961781]; SKA3 (IntAct/BioGRID) [PMID 26496610]; SKP1 (HPRD) [PMID 14743216]; SMG6 (BioGRID) [PMID 29395067]; SOX2 (BioGRID) [PMID 34732716].
ANKHD1 interacts with SPATA1 (IntAct/BioGRID) [PMID 28514442]; STAU1 (BioGRID) [PMID 29395067, 30948266, 36232890]; STX11 (IntAct/BioGRID) [PMID 28514442, 33961781]; SULT1C4 (BioGRID) [PMID 33961781]; SYNE3 (BioGRID) [PMID 34079125]; TCEANC2 (IntAct/BioGRID) [PMID 28514442, 33961781]; TDRD3 (BioGRID) [PMID 29395067]; TGIF2LY (IntAct/BioGRID) [PMID 28514442, 33961781]; TIPARP (BioGRID) [PMID 35439318]; TNPO1 (BioGRID) [PMID 35831314]; TNRC6A (BioGRID) [PMID 29395067]; TNRC6B (BioGRID) [PMID 29395067]; TOP3B (BioGRID) [PMID 35748872]; TRIM24 (BioGRID) [PMID 35803934]; TRIM25 (BioGRID) [PMID 29117863]; TRIM28 (BioGRID) [PMID 29955894]; TRIM37 (BioGRID) [PMID 32908313]; TRIM41 (IntAct/BioGRID) [PMID 28514442]; TRIM67 (BioGRID) [PMID 36215168]; TRMT2A (IntAct/BioGRID) [PMID 28514442, 33961781]; TSNAX (BioGRID) [PMID 35831314]; TUBB4B (BioGRID) [PMID 35831314]; TULP3 (IntAct/BioGRID) [PMID 28514442, 33961781]; TXNL4A (BioGRID) [PMID 34133714]; UBC (BioGRID) [PMID 34642328].
ANKHD1 interacts with UBXN6 (BioGRID) [PMID 33961781]; UNC93B1 (BioGRID) [PMID 21903422]; UNK (BioGRID) [PMID 29395067]; USP15 (BioGRID) [PMID 35831314]; USP32 (BioGRID) [PMID 33961781]; UTP23 (BioGRID) [PMID 33961781]; VARS1 (BioGRID) [PMID 35831314]; VASP (BioGRID) [PMID 34079125]; VCAM1 (IntAct) [PMID 22623428]; VCP (BioGRID) [PMID 23383273]; VIRMA (BioGRID) [PMID 29507755]; WDR5 (BioGRID) [PMID 33022573]; WHAMMP3 (BioGRID) [PMID 33961781]; YTHDF1 (BioGRID) [PMID 29395067]; YTHDF2 (BioGRID) [PMID 29395067]; YTHDF3 (BioGRID) [PMID 34133714]; YWHAE (IntAct/BioGRID) [PMID 20936779]; YWHAG (IntAct/BioGRID) [PMID 20936779, 32814053]; ZC3H3 (IntAct/BioGRID) [PMID 26186194, 28514442, 33961781]; ZC3H7A (BioGRID) [PMID 29395067, 30995489]; ZC3HAV1 (BioGRID) [PMID 29395067]; ZDHHC5 (IntAct) [PMID 31402609]; ZFC3H1 (IntAct/BioGRID) [PMID 28514442, 33961781]; ZNF263 (IntAct/BioGRID) [PMID 28514442, 33961781]; ZNF34 (BioGRID) [PMID 32296183].
ANKHD1 interacts with ZNF346 (IntAct/BioGRID) [PMID 21988832]; ZNF414 (IntAct/BioGRID) [PMID 28514442, 33961781]; ZNF433 (IntAct/BioGRID) [PMID 28514442, 33961781]; ZNF780A (BioGRID) [PMID 33961781]; ZRANB1 (BioGRID) [PMID 35944360]; ZYX (BioGRID) [PMID 34079125].